Disease: peritonitis
Species: Mus musculus
Database: Rat Genome Database disease ontology annotations
Description: A gastrointestinal system disease that involves inflammation of the peritoneum resulting from perforation of the gastrointestinal tract, which produces immediate chemical inflammation followed shortly by infection from intestinal organisms. Peritonitis can also result from appendicitis, diverticulitis, strangulating intestinal obstruction, pancreatitis, pelvic inflammatory disease, mesenteric ischemia, intraperitoneal blood, barium, or peritoneo-systemic shunts, drains, and dialysis catheters in the peritoneal cavity. The symptoms include abdominal pain and tenderness, fever, fluid in the abdomen, nausea, vomiting and low urine output.
Identifier: DOID:8283
Synonyms: acute generalized peritonitis; primary bacterial peritonitis; primary peritonitis; Retractile mesenteritis; sclerosing mesenteritis; secondary peritonitis
Parent terms: is a Intraabdominal Infections; is a Peritoneal Diseases
Child terms with annotated genes: Septic Peritonitis (11)
Evidence codes: IEP expression pattern; IGI genetic interaction; IMP mutant phenotype; ISO sequence orthology

Genes annotated directly (31):
- Cd40 (CD40 antigen): IEP PMID:15780086
- Alox15 (arachidonate 15-lipoxygenase): IMP PMID:18941242
- Esr1 (estrogen receptor 1 (alpha)): treatment, ISO PMID:23063870
- Nppa (natriuretic peptide type A): ISO PMID:23422200
- Plat (plasminogen activator, tissue): ISO PMID:18571586
- Mir155 (microRNA 155): IEP PMID:24708712; IEP PMID:25231976; IMP PMID:25231976
- Gp1ba (glycoprotein 1b, alpha polypeptide): exacerbates, IMP PMID:20716766
- Itgb2 (integrin beta 2): ameliorates, IGI PMID:18239087
- Gstp1 (glutathione S-transferase, pi 1): ISO PMID:18962899
- Aldob (aldolase B, fructose-bisphosphate): ISO PMID:8403244
- Plau (plasminogen activator, urokinase): ISO PMID:18571586
- Plaur (plasminogen activator, urokinase receptor): IMP PMID:20693875
- Ptgis (prostaglandin I2 (prostacyclin) synthase): ameliorates, IMP PMID:26611322
- Hc (hemolytic complement): ISO from CTD PMID:19284563
- Mir21a (microRNA 21a): IMP PMID:26382295
- Foxp1 (forkhead box P1): ISO PMID:18799727
- A2m (alpha-2-macroglobulin): ISO PMID:16538883
- Tlr2 (toll-like receptor 2): ISO PMID:26493630
- Ifng (interferon gamma): ISO from CTD PMID:19804847 | treatment, IEP PMID:28593696
- Itgam (integrin alpha M): ameliorates, IMP PMID:32938725
- Tmem67 (transmembrane protein 67): ISO from ClinVar PMID:19466712
- Gusb (glucuronidase, beta): ISO PMID:185091
- Xdh (xanthine dehydrogenase): ISO PMID:1443884; ISO PMID:8367813
- Cd40lg (CD40 ligand): IEP PMID:15780086
- Tnf (tumor necrosis factor): ISO PMID:20819637; ISO PMID:26601826
- Pecam1 (platelet/endothelial cell adhesion molecule 1): treatment, IMP PMID:8113674
- Gsk3b (glycogen synthase kinase 3 beta): ISO from CTD PMID:16713974
- Esr2 (estrogen receptor 2 (beta)): treatment, ISO PMID:23063870
- Ada (adenosine deaminase): ISO PMID:15373900; ISO PMID:15969953
- Becn1 (beclin 1, autophagy related): ISO PMID:22001349
- Il6 (interleukin 6): ISO PMID:26601826

Further genes annotated to more specific terms (9):
- Pik3r1 (phosphoinositide-3-kinase regulatory subunit 1)
- Cd209b (CD209b antigen)
- Il27 (interleukin 27)
- Kl (klotho)
- F5 (coagulation factor V)
- Csf3 (colony stimulating factor 3 (granulocyte))
- Pten (phosphatase and tensin homolog)
- Serpinf1 (serine (or cysteine) peptidase inhibitor, clade F, member 1)
- F2 (coagulation factor II)
